Organism: Canis lupus familiaris
Source: Gene Ontology annotations
Aspect: biological process
Evidence codes: IBA biological aspect of ancestor; IEA electronic annotation

Genes annotated directly (2):
- DGKE (diacylglycerol kinase epsilon): involved in, IBA; IEA
- DGKQ (diacylglycerol kinase theta): involved in, IBA; IEA

Genes annotated directly: involved in, IEA (10):
AGK, DGAT1, DGKA, DGKB, DGKD, DGKG, DGKH, DGKI, DGKK, DGKZ

Further genes annotated to more specific terms (249):
A0A8I3N3D5 A0A8I3NF46 A0A8I3NLZ1 AADAC ABHD12 ABHD12B ABHD16A ABHD16B ABHD2 ABHD3 ABHD4 ABHD5 ABHD6 ABHD8 ACP6 AGMO AGPAT1 AGPAT2 AGPAT5 ALOX15 APOA1 APOA2 APOA4 APOA5 APOB
APOBR APOC1 APOC3 APOE ARV1 ATG14 ATM AWAT2 BPNT1 BPNT2 CDIPT CDS1 CDS2 CEPT1 CHKA CHKB CHPT1 CISH CLN3 CWH43 DAGLA DAGLB DGAT2 DPM1 DPM2
EFR3B ENPP2 ETNK1 ETNK2 FIG4 GDPD1 GDPD3 GK GK2 GK5 GNPAT GPAM GPAT2 GPAT3 GPAT4 GPCPD1 HADHA HDHD5 HYCC1 HYCC2 IMPA1 IMPA2 INPP1 INPP4A INPP4B
INPP5A INPP5B INPP5D INPP5E INPP5F INPP5J INPP5K INPPL1 IP6K1 IP6K2 IP6K3 ITPKA ITPKB ITPKC LCLAT1 LIPC LIPE LIPG LIPH LIPI LOC100856339 LOC487974 LPCAT2 LPCAT3 LPCAT4
LPGAT1 LPIN1 LPIN2 LPIN3 LPL LYPLA2 MBOAT1 MBOAT2 MBOAT7 MEST MGLL MOGAT1 MOGAT2 MOGAT3 MPPE1 MTM1 MTMR1 MTMR10 MTMR11 MTMR12 MTMR2 MTMR3 MTMR4 MTMR6 MTMR7
MTMR9 NAPEPLD OCRL PCYT1A PCYT1B PCYT2 PEMT PGAP1 PGAP2 PGAP3 PGAP4 PGP PGS1 PI4K2A PI4K2B PI4KA PI4KB PIGB PIGC PIGF PIGG PIGH PIGK PIGL PIGM
PIGN PIGO PIGP PIGQ PIGS PIGU PIGV PIGW PIGX PIGZ PIK3C2A PIK3C2B PIK3C2G PIK3C3 PIK3CA PIK3CB PIK3CD PIK3CG PIK3R1 PIK3R2 PIK3R4 PIKFYVE PIP4K2A PIP4K2B PIP4K2C
PIP4P1 PIP4P2 PIP5K1A PIP5K1B PIP5K1C PIP5KL1 PISD PITPNC1 PLA2G10 PLA2G15 PLA2G1B PLA2G2C PLA2G2D PLA2G2E PLA2G2F PLA2G3 PLA2G4A PLA2G4B PLA2G4D PLA2G4E PLA2G4F PLA2G6 PLA2G7 PLAAT1 PLAAT3
PLAAT4 PLAAT5 PLCB1 PLCB2 PLCB3 PLCB4 PLCE1 PLCG1 PLCG2 PLCH1 PLCH2 PLCL1 PLCL2 PLD1 PLD2 PNLIPRP3 PNPLA1 PNPLA2 PNPLA3 PNPLA4 PNPLA5 PNPLA6 PNPLA7 PNPLA8 PON1
PRDX6 PTDSS1 PTDSS2 PTEN PTPMT1 SACM1L SELENOI SMPD4 SOCS2 SOCS3 SOCS4 SOCS5 SOCS6 SOCS7 SYNJ1 SYNJ2 TAFAZZIN TAMM41 THEM5 TMEM150A TTC7A TTC7B UVRAG VAC14

GO term: glycerolipid metabolic process
The chemical reactions and pathways involving glycerolipids, any lipid with a glycerol backbone. Diacylglycerol and phosphatidate are key lipid intermediates of glycerolipid biosynthesis.
Identifier: GO:0046486
Synonyms: glycerolipid metabolism
Parent terms: is a lipid metabolic process
Child terms with annotated genes: acylglycerol metabolic process (55); glycerophospholipid metabolic process (216); glycerolipid biosynthetic process (141); glycerolipid catabolic process (40)
